Organism: Homo sapiens
Source: Harmonizome dataset Reactome Pathways 2014
Set type: pathway

Genes (82):
PSME3, AXIN2, RBX1, PSME4, AMER1, PSMD13, PSMC5, PSMA7, PSMD6, UBB, AXIN1, PSMC1, PPP2R1A, PSMF1, PSMC6, CTBP1, FRAT2, TCF7, PSMC2, PSMA2, CSNK1A1, UBC, PSMD12, TLE3, PPP2R5E,
PSMD9, BTRC, PSME2, PSMC3, CUL1, PSMD2, PSMD4, PPP2CA, PSMA6, PSMA8, PSMB7, SKP1, TCF7L2, PPP2R5A, PSMD7, RPS27A, PSMB11, PSMD5, PSMD8, PSMA5, CTNNB1, PSMA3, TLE1, PSMB9, PSMB2,
TLE5, PPP2R5D, PSMB10, FRAT1, HDAC1, PSMB3, PPP2CB, TCF7L1, UBA52, PSMD14, CTBP2, PSMB8, LEF1, APC, PPP2R1B, PSME1, PSMD3, GSK3B, PSMD1, PPP2R5B, PSMB4, PSMA1, TLE2, PSMD10, PSMB6,
PSMC4, TLE4, PSMD11, PSMB1, PPP2R5C, PSMB5, PSMA4

Set: S37 mutants of beta-catenin aren't phosphorylated
Link: http://www.reactome.org/PathwayBrowser/#/R-HSA-5358749
